lissencephaly
Homo sapiens, DISEASES (Jensen lab), knowledge channel; confidence from 1 to 5

A congenital nervous system abnormality characterized by the absence of folds in the cerebral cortex and caused_by defective neuronal migration during the 12th to 24th weeks of gestation.

Identifier: DOID:0050453
Synonyms: agyria; broad gyri of cerebrum; ILS; large gyri of cerebrum; lissencephalia; Lissencephalies
Parent terms: is a congenital nervous system abnormality; is a Malformations of Cortical Development, Group II
Child terms with annotated genes: Baraitser-Winter syndrome (2); Miller-Dieker lissencephaly syndrome (3); lissencephaly 3 (2); lissencephaly 1 (4); X-linked lissencephaly 2 (2); Cobblestone Lissencephaly (13)

Genes annotated directly (2):
- GPR101 (G protein-coupled receptor 101): confidence 5, MedlinePlus
- TUBB2B (tubulin beta 2B class IIb): confidence 5, MedlinePlus

Genes annotated directly: confidence 4, UniProtKB-KW (31):
- APC2 (APC regulator of Wnt signaling pathway 2)
- B3GALNT2 (beta-1,3-N-acetylgalactosaminyltransferase 2)
- B4GAT1 (beta-1,4-glucuronyltransferase 1)
- CAMSAP1 (calmodulin regulated spectrin associated protein 1)
- CASP2 (caspase 2)
- CDK5 (cyclin dependent kinase 5)
- CEP85L (centrosomal protein 85L)
- CRADD (CARD and death domain containing adaptor protein)
- CRPPA (CDP-L-ribitol pyrophosphorylase A)
- CTNNA2 (catenin alpha 2)
- DAG1 (dystroglycan 1)
- EML1 (EMAP like 1)
- FKRP (fukutin related protein)
- FKTN (fukutin)
- KATNB1 (katanin regulatory subunit B1)
- KIF2A (kinesin family member 2A)
- LAMB1 (laminin subunit beta 1)
- LARGE1 (LARGE xylosyl- and glucuronyltransferase 1)
- MACF1 (microtubule actin crosslinking factor 1)
- NDE1 (nudE neurodevelopment protein 1)
- POMGNT1 (protein O-linked mannose N-acetylglucosaminyltransferase 1 (beta 1,2-))
- POMGNT2 (protein O-linked mannose N-acetylglucosaminyltransferase 2 (beta 1,4-))
- POMK (protein O-mannose kinase)
- POMT1 (protein O-mannosyltransferase 1)
- POMT2 (protein O-mannosyltransferase 2)
- RXYLT1 (ribitol xylosyltransferase 1)
- TMTC3 (transmembrane O-mannosyltransferase targeting cadherins 3)
- TMX2 (thioredoxin related transmembrane protein 2)
- TP73 (tumor protein p73)
- TUBG1 (tubulin gamma 1)
- TUBGCP2 (tubulin gamma complex component 2)

Genes annotated directly: confidence 5, MedlinePlus | confidence 4, UniProtKB-KW (5):
- ARX (aristaless related homeobox)
- PAFAH1B1 (platelet activating factor acetylhydrolase 1b regulatory subunit 1)
- DCX (doublecortin)
- RELN (reelin)
- TUBA1A (tubulin alpha 1a)

Further genes annotated to more specific terms (4):
- ACTB (actin beta)
- ACTG1 (actin gamma 1)
- CRK (CRK proto-oncogene, adaptor protein)
- YWHAE (tyrosine 3-monooxygenase/tryptophan 5-monooxygenase activation protein epsilon)
